# Cpaapp

Organism: Caenorhabditis elegans
Source: Alliance of Genome Resources curated wild-type expression

Embryonic cell of lineage Cpaapp fuses into embryonic large hypodermal syncytium hyp7.

Genes expressed here (4):
- elt-3 (Transcription factor elt-3): (Nematoda Life Stage, immunohistochemistry) PMID:10191044
- lin-14 (Protein lin-14): (Nematoda Life Stage, immunohistochemistry) PMID:2922060; (Nematoda Life Stage, immunohistochemistry) PMID:1916265
- nhr-2 (Nuclear hormone receptor family member nhr-2): (Nematoda Life Stage, immunohistochemistry) PMID:9133437
- pal-1 (Homeobox protein pal-1): (Nematoda Life Stage, immunohistochemistry) PMID:11133155

Identifier: WBbt:0006399
Parent terms: is a embryonic cell; is a hyp7 precursor cell
